Organism: Xenopus laevis
Source: Alliance of Genome Resources disease annotations
Evidence codes: IEA electronic annotation

Associated genes (2):
- xiap.L (X-linked inhibitor of apoptosis L homeolog): implicated via orthology, IEA based on XIAP (Hsa)
- xiap.S (X-linked inhibitor of apoptosis S homeolog): implicated via orthology, IEA based on XIAP (Hsa)

Disease: X-linked lymphoproliferative syndrome 2
A lymphoproliferative syndrome characterized by X-linked inheritance, immune dysregulation after viral infect that may include lymphohystiocytosis, hypogammaglobulinemia and/or splenomegaly and that has material basis in mutation in the XIAP gene on chromosome Xq25.
Identifier: DOID:0060706
Synonyms: XIAP deficiency; XIAP-RELATED DISORDER; X-LINKED LYMPHOPROLIFERATIVE DISEASE DUE TO XIAP DEFICIENCY; XLP2
Parent terms: is a lymphoproliferative syndrome; is a X-linked recessive disease
